Disease: intrahepatic cholestasis of pregnancy
Species: Xenopus laevis
Database: Alliance of Genome Resources disease annotations
Description: An intrahepatic cholestasis characterized by reversible cholestasis typically occurring in the second or third trimester of pregnancy, elevated serum aminotransferases and bile acid level and resolution of symptoms by 2 to 3 weeks after delivery.
Identifier: DOID:0070227
Synonyms: cholestasis of pregnancy; familial intrahepatic cholestasis of pregnancy; familial recurrent intrahepatic cholestasis of pregnancy; gravidic intrahepatic cholestasis; ICP; obstetric cholestasis
Parent terms: is a intrahepatic cholestasis; is a Pregnancy Complications
Child terms with annotated genes: intrahepatic cholestasis of pregnancy 1 (2)
Evidence codes: IEA electronic annotation

Associated genes (3):
- il18.S (interleukin 18 gene 1 S homeolog): marker via orthology, IEA based on IL18 (Hsa)
- hdac3.S (histone deacetylase 3 S homeolog): marker via orthology, IEA based on HDAC3 (Hsa)
- il18.L (interleukin 18 gene 1 L homeolog): marker via orthology, IEA based on IL18 (Hsa)

Further genes annotated to more specific terms (2):
- atp8b1.L (ATPase phospholipid transporting 8B1 L homeolog)
- atp8b1.S (ATPase phospholipid transporting 8B1 S homeolog)
